Set: epm2a
Organism: Homo sapiens
Source: Harmonizome dataset GeneRIF Biological Term Annotations
Set type: biological term
Association: gene-biological term associations from literature-supported statements describing functions of genes
Measurement: association by literature curation
epilepsy, progressive myoclonus type 2A, Lafora disease (laforin). This gene encodes a dual-specificity phosphatase that associates with polyribosomes. The encoded protein may be involved in the regulation of glycogen metabolism. Mutations in this gene have been associated with myoclonic epilepsy of Lafora. Alternative splicing results in multiple transcript variants. [provided by RefSeq, Jul 2008] (NCBI Entrez Gene Database, 7957)

Genes (2):
EPM2A, NHLRC1
